Staphylococcus aureus subsp. aureus Mu3: curated Gene Ontology annotations
Source: UniProt-GOA
Evidence codes: EXP inferred from experiment; ISS sequence or structural similarity

extracellular region (cellular component, GO:0005576)
- sbi (Immunoglobulin-binding protein Sbi): located in, ISS

plasma membrane (cellular component, GO:0005886)
- sbi: located in, ISS

glycerol metabolic process (biological process, GO:0006071)
- glpK (Glycerol kinase): involved in, ISS

peptidoglycan catabolic process (biological process, GO:0009253)
- isaA (Probable transglycosylase IsaA): involved in, ISS
- sceD (Probable transglycosylase SceD): involved in, ISS

positive regulation of transcription by RNA polymerase II (biological process, GO:0045944)
- vraC (Transcriptional regulator VraC): involved in, ISS

symbiont-mediated evasion of recognition by host antimicrobial peptide (biological process, GO:0141179)
- dltC (D-alanyl carrier protein): involved in, EXP PMID:12134257
- dltA (D-alanine--D-alanyl carrier protein ligase): involved in, EXP PMID:12134257

ATP-dependent diacylglycerol kinase activity (molecular function, GO:0004143)
- dagK (Diacylglycerol kinase): enables, ISS

DNA-binding transcription activator activity, RNA polymerase II-specific (molecular function, GO:0001228)
- vraC: enables, ISS

glycerol kinase activity (molecular function, GO:0004370)
- glpK: enables, ISS

glycine-tRNA ligase activity (molecular function, GO:0004820)
- glyQS (Glycine--tRNA ligase): enables, ISS

proline:sodium symporter activity (molecular function, GO:0005298)
- putP (Sodium/proline symporter): enables, ISS

protein dimerization activity (molecular function, GO:0046983)
- glyQS: enables, ISS

protein histidine kinase activity (molecular function, GO:0004673)
- walK (Sensor protein kinase WalK): enables, ISS
- vraS (Sensor protein VraS): enables, ISS
